Gene set: Growth cone filopodium
Species: Homo sapiens
Database: Enrichr library Jensen COMPARTMENTS
Set type: proteins located in a subcellular compartment
Resource: http://compartments.jensenlab.org/

Genes (49):
- ABLIM1 (actin binding LIM protein 1)
- SRF (serum response factor)
- PTPN1 (protein tyrosine phosphatase non-receptor type 1)
- FSCN2 (fascin actin-bundling protein 2, retinal)
- FMN2 (formin 2)
- CRX (cone-rod homeobox)
- NTF3 (neurotrophin 3)
- UNC13A (unc-13 homolog A)
- MSN (moesin)
- CFL1 (cofilin 1)
- CNTNAP1 (contactin associated protein 1)
- NTRK1 (neurotrophic receptor tyrosine kinase 1)
- NGF (nerve growth factor)
- TRIM9 (tripartite motif containing 9)
- MAP1B (microtubule associated protein 1B)
- WASL (WASP like actin nucleation promoting factor)
- BDNF (brain derived neurotrophic factor)
- MARCKS (myristoylated alanine rich protein kinase C substrate)
- EPHA7 (EPH receptor A7)
- DCC (DCC netrin 1 receptor)
- WIPF3 (WAS/WASL interacting protein family member 3)
- EFNA5 (ephrin A5)
- C4BPA (complement component 4 binding protein alpha)
- NTN1 (netrin 1)
- MAG (myelin associated glycoprotein)
- SLC9A1 (solute carrier family 9 member A1)
- RHOA (ras homolog family member A)
- NRP1 (neuropilin 1)
- MAPRE3 (microtubule associated protein RP/EB family member 3)
- POTEF (POTE ankyrin domain family member F)
- CDC42 (cell division cycle 42)
- EZR (ezrin)
- DNM1 (dynamin 1)
- STXBP1 (syntaxin binding protein 1)
- RDX (radixin)
- DPYSL3 (dihydropyrimidinase like 3)
- UNC13B (unc-13 homolog B)
- BCAR1 (BCAR1 scaffold protein, Cas family member)
- RBMS1 (RNA binding motif single stranded interacting protein 1)
- SRC (SRC proto-oncogene, non-receptor tyrosine kinase)
- ACTB (actin beta)
- DBN1 (drebrin 1)
- CDK5 (cyclin dependent kinase 5)
- NRL (neural retina leucine zipper)
- ACTA1 (actin alpha 1, skeletal muscle)
- IGF1 (insulin like growth factor 1)
- ACTG1 (actin gamma 1)
- SEMA3A (semaphorin 3A)
- CTTN (cortactin)
